Organism: Mus musculus (genes given as human orthologs)
Source: Harmonizome dataset MPO Gene-Phenotype Associations
Set type: phenotype
Association: gene-phenotype associations from phenotyping studies of knockout mice
Measurement: association by various assays depending on phenotype

Genes (54):
MYB, BTK, HAX1, PAX5, CR2, MS4A1, CD19, SPNS2, PIK3CD, GIMAP1-GIMAP5, PTPN2, MALT1, IL7R, PIK3AP1, SH3BP2, CDH17, ARID3A, CYLD, LYN, POU2F2, PRKCB, PFDN1, EBF1, ETS1, IL6ST,
BST1, PDCD1, BLNK, DLL1, IL5RA, ATP11C, NFKBID, CD79A, IGHM, SFN, ZEB1, VAV1, SPPL2A, IKZF1, CARD11, THEMIS, NOTCH2, DAPP1, CD81, TLR8, SPI1, ARHGEF1, DOCK8, PLCL2, CD79B,
SEMA4D, SIAE, BCL10, FNIP1

Set: decreased b-1 b cell number
Link: http://www.informatics.jax.org/searches/Phat.cgi?id=MP:0004978
